regulation of T cell activation
Homo sapiens, Harmonizome dataset GO Biological Process Annotations 2025

Any process that modulates the frequency, rate or extent of T cell activation. (Gene Ontology, GO_0050863)

Link: http://amigo.geneontology.org/amigo/term/GO:0050863
Set type: biological process
Association: gene-biological process associations from curated gene annotations
Measurement: association by literature curation

Genes (69):
- SIRPG (signal regulatory protein gamma)
- HLA-DQA1 (major histocompatibility complex, class II, DQ alpha 1)
- PTPN22 (protein tyrosine phosphatase non-receptor type 22)
- ABL1 (ABL proto-oncogene 1, non-receptor tyrosine kinase)
- TNFSF8 (TNF superfamily member 8)
- METTL3 (methyltransferase 3, N6-adenosine-methyltransferase complex catalytic subunit)
- SLC6A20 (solute carrier family 6 member 20)
- TIGIT (T cell immunoreceptor with Ig and ITIM domains)
- HLA-DRA (major histocompatibility complex, class II, DR alpha)
- SIRPA (signal regulatory protein alpha)
- CD2 (CD2 molecule)
- GPNMB (glycoprotein nmb)
- CTSG (cathepsin G)
- CCR2 (C-C motif chemokine receptor 2)
- PRELID1 (PRELI domain containing 1)
- CD4 (CD4 molecule)
- CCDC88B (coiled-coil and HOOK domain protein 88B)
- ILDR2 (immunoglobulin like domain containing receptor 2)
- FBXO38 (F-box protein 38)
- B2M (beta-2-microglobulin)
- PYCARD (PYD and CARD domain containing)
- HSPD1 (heat shock protein family D (Hsp60) member 1)
- FGL1 (fibrinogen like 1)
- TNFSF9 (TNF superfamily member 9)
- JAK3 (Janus kinase 3)
- TIPE2 (TNF alpha induced protein 8 like 2)
- LCK (LCK proto-oncogene, Src family tyrosine kinase)
- PRKCQ (protein kinase C theta)
- YWHAG (tyrosine 3-monooxygenase/tryptophan 5-monooxygenase activation protein gamma)
- LAX1 (lymphocyte transmembrane adaptor 1)
- UFL1 (UFM1 specific ligase 1)
- CYRIB (CYFIP related Rac1 interactor B)
- HLA-DRB3 (major histocompatibility complex, class II, DR beta 3)
- VTCN1 (V-set domain containing T cell activation inhibitor 1)
- CRTAM (cytotoxic and regulatory T cell molecule)
- TNFSF11 (TNF superfamily member 11)
- CD47 (CD47 molecule)
- TNFSF18 (TNF superfamily member 18)
- SPINK5 (serine peptidase inhibitor Kazal type 5)
- THY1 (Thy-1 cell surface antigen)
- FCHO1 (FCH and mu domain containing endocytic adaptor 1)
- HLA-DPA1 (major histocompatibility complex, class II, DP alpha 1)
- KAT2A (lysine acetyltransferase 2A)
- CCL5 (C-C motif chemokine ligand 5)
- IL27 (interleukin 27)
- TNFRSF1B (TNF receptor superfamily member 1B)
- SIRPB1 (signal regulatory protein beta 1)
- DUSP3 (dual specificity phosphatase 3)
- HLA-DRB4 (major histocompatibility complex, class II, DR beta 4)
- HLA-DOA (major histocompatibility complex, class II, DO alpha)
- HLA-DQA2 (major histocompatibility complex, class II, DQ alpha 2)
- PDCD1 (programmed cell death 1)
- HLA-DOB (major histocompatibility complex, class II, DO beta)
- CD209 (CD209 molecule)
- CCL2 (C-C motif chemokine ligand 2)
- HLA-DQB2 (major histocompatibility complex, class II, DQ beta 2)
- PRKAA1 (protein kinase AMP-activated catalytic subunit alpha 1)
- LGALS3 (galectin 3)
- HLA-DMA (major histocompatibility complex, class II, DM alpha)
- HLA-DMB (major histocompatibility complex, class II, DM beta)
- KLHL22 (kelch like family member 22)
- PAG1 (phosphoprotein membrane anchor with glycosphingolipid microdomains 1)
- IL4I1 (interleukin 4 induced 1)
- TBX21 (T-box transcription factor 21)
- LAPTM5 (lysosomal protein transmembrane 5)
- SPNS1 (SPNS lysolipid transporter 1, lysophospholipid)
- HLA-DRB1 (major histocompatibility complex, class II, DR beta 1)
- HLA-DRB5 (major histocompatibility complex, class II, DR beta 5)
- NR5A2 (nuclear receptor subfamily 5 group A member 2)
